# AAA codon-amino acid adaptor activity

Organism: Candida dubliniensis CD36
Source: Gene Ontology annotations
Aspect: molecular function
Evidence codes: ISM sequence model

A triplet codon-amino acid adaptor activity that recognizes an AAA codon.

Genes annotated directly (5):
- tK(UUU)1: enables, ISM PMID:9023104
- tK(UUU)2: enables, ISM PMID:9023104
- tK(UUU)3: enables, ISM PMID:9023104
- tK(UUU)4: enables, ISM PMID:9023104
- tK(UUU)5: enables, ISM PMID:9023104

Identifier: GO:0033443
Parent terms: is a triplet codon-amino acid adaptor activity
